microRNA set: MVB12B
Species: Homo sapiens
Database: miEAA, NPInter mature

microRNAs (7):
hsa-miR-27b-3p, hsa-miR-216a-3p, hsa-miR-877-3p, hsa-miR-3681-3p, hsa-miR-27a-3p, hsa-miR-140-3p, hsa-miR-128-3p
